PMFBP1 (Homo sapiens): relations recorded in MSigDB transcription factor motif sets

PMFBP1 has its expression controlled by ESR1; PITX2.